# nucleotide-activated protein kinase complex

Organism: Sus scrofa
Source: Gene Ontology annotations
Aspect: cellular component
Evidence codes: IBA biological aspect of ancestor; IEA electronic annotation; ISS sequence or structural similarity

A protein complex that possesses nucleotide-dependent protein kinase activity. The nucleotide can be AMP (in S. pombe and human) or ADP (in S. cerevisiae).

Genes annotated directly (8):
- PRKAA1 (protein kinase AMP-activated catalytic subunit alpha 1): part of, IEA; ISS; IBA
- PRKAA2 (protein kinase AMP-activated catalytic subunit alpha 2): part of, IBA; IEA
- PRKAB2 (protein kinase AMP-activated non-catalytic subunit beta 2): part of, IBA; IEA
- PRKAG1 (protein kinase AMP-activated non-catalytic subunit gamma 1): part of, IEA; ISS; IBA
- PRKAG3 (protein kinase AMP-activated non-catalytic subunit gamma 3): part of, IBA
- PRKAR1A (protein kinase cAMP-dependent type I regulatory subunit alpha): part of, IEA
- PRKAR2A (protein kinase cAMP-dependent type II regulatory subunit alpha): part of, IEA
- SESN2 (sestrin 2): colocalizes with, IEA

Identifier: GO:0031588
Parent terms: is a intracellular protein-containing complex; is a protein kinase complex
